Organism: Homo sapiens
Source: Enrichr library Elsevier Pathway Collection
Set type: genes taking part in a curated pathway
Resource: http://www.transgene.ru/disease-pathways/

Genes (63):
- GAPDH (glyceraldehyde-3-phosphate dehydrogenase)
- SDHD (succinate dehydrogenase complex subunit D)
- PGK1 (phosphoglycerate kinase 1)
- HK1 (hexokinase 1)
- SDHB (succinate dehydrogenase complex iron sulfur subunit B)
- SLC2A4 (solute carrier family 2 member 4)
- PHGDH (phosphoglycerate dehydrogenase)
- PDHA1 (pyruvate dehydrogenase E1 subunit alpha 1)
- SLC2A1 (solute carrier family 2 member 1)
- RELA (RELA proto-oncogene, NF-kB subunit)
- PSAT1 (phosphoserine aminotransferase 1)
- FBP1 (fructose-bisphosphatase 1)
- SDHA (succinate dehydrogenase complex flavoprotein subunit A)
- PFKFB3 (6-phosphofructo-2-kinase/fructose-2,6-biphosphatase 3)
- SHMT1 (serine hydroxymethyltransferase 1)
- SDHAF1 (succinate dehydrogenase complex assembly factor 1)
- PDK3 (pyruvate dehydrogenase kinase 3)
- SDHC (succinate dehydrogenase complex subunit C)
- PFKM (phosphofructokinase, muscle)
- PSPH (phosphoserine phosphatase)
- TPI1 (triosephosphate isomerase 1)
- HIF1A (hypoxia inducible factor 1 subunit alpha)
- HK2 (hexokinase 2)
- LDHA (lactate dehydrogenase A)
- IDH1 (isocitrate dehydrogenase (NADP(+)) 1)
- PGAM1 (phosphoglycerate mutase 1)
- PYCR1 (pyrroline-5-carboxylate reductase 1)
- ACSS2 (acyl-CoA synthetase short chain family member 2)
- GLUD2 (glutamate dehydrogenase 2)
- ALDOA (aldolase, fructose-bisphosphate A)
- TIGAR (TP53 induced glycolysis regulatory phosphatase)
- FH (fumarate hydratase)
- ALDH18A1 (aldehyde dehydrogenase 18 family member A1)
- GPI (glucose-6-phosphate isomerase)
- GLS2 (glutaminase 2)
- ENO1 (enolase 1)
- GLUD1 (glutamate dehydrogenase 1)
- ACLY (ATP citrate lyase)
- ME1 (malic enzyme 1)
- PDK1 (pyruvate dehydrogenase kinase 1)
- MPC1 (mitochondrial pyruvate carrier 1)
- LDHB (lactate dehydrogenase B)
- SLC16A1 (solute carrier family 16 member 1)
- CD44 (CD44 molecule (IN blood group))
- MYC (MYC proto-oncogene, bHLH transcription factor)
- PKM (pyruvate kinase M1/2)
- SLC1A5 (solute carrier family 1 member 5)
- SNAI1 (snail family transcriptional repressor 1)
- SLC38A5 (solute carrier family 38 member 5)
- SHMT2 (serine hydroxymethyltransferase 2)
- HSF1 (heat shock transcription factor 1)
- SLC16A3 (solute carrier family 16 member 3)
- SLC2A3 (solute carrier family 2 member 3)
- MIR23A (microRNA 23a)
- PTEN (phosphatase and tensin homolog)
- MIR23B (microRNA 23b)
- BSG (basigin (Ok blood group))
- ENO2 (enolase 2)
- AKT1 (AKT serine/threonine kinase 1)
- IDH2 (isocitrate dehydrogenase (NADP(+)) 2)
- TP53 (tumor protein p53)
- GLS (glutaminase)
- ALDOB (aldolase, fructose-bisphosphate B)

Set: Metabolic Reprogramming in Cancer: Overview
